cis-stilbene-oxide hydrolase activity
Rattus norvegicus, Gene Ontology annotations

Catalysis of the reaction: cis-stilbene oxide + H2O = (+)-(1R,2R)-1,2-diphenylethane-1,2-diol.

Identifier: GO:0033961
Parent terms: is a epoxide hydrolase activity
Aspect: molecular function
Evidence codes: IEA electronic annotation; IMP mutant phenotype; ISO sequence orthology; ISS sequence or structural similarity

Genes annotated directly (1):
- Ephx1 (epoxide hydrolase 1): enables, IMP PMID:9854022; IEA; ISS; ISO
